multicentric carpotarsal osteolysis syndrome
Xenopus laevis, Alliance of Genome Resources disease annotations

A syndrome characterized by progressive loss of bone, typically involving the carpal and tarsal bones, and in many cases chronic renal failure that has material basis in heterozygous mutation in the MAFB gene on chromosome 20q12.

Identifier: DOID:0111534
Synonyms: hereditary osteolysis of carpal bones with or without nephropathy; idiopathic multicentric osteolysis with or without nephropathy; MCTO; multicentric carpo-tarsal osteolysis with or without nephropathy; multicentric osteolysis, autosomal dominant; multicentric osteolysis nephropathy
Parent terms: is a autosomal dominant disease; is a syndrome; is a Osteolysis Hereditary Multicentric
Evidence codes: IEA electronic annotation

Associated genes (2):
- mafb.L (v-maf avian musculoaponeurotic fibrosarcoma oncogene homolog B L homeolog): implicated via orthology, IEA based on MAFB (Hsa)
- mafb.S (v-maf avian musculoaponeurotic fibrosarcoma oncogene homolog B S homeolog): implicated via orthology, IEA based on MAFB (Hsa)
